# UCG codon-amino acid adaptor activity

Organism: Candida dubliniensis CD36
Source: Gene Ontology annotations
Aspect: molecular function
Evidence codes: ISM sequence model

A triplet codon-amino acid adaptor activity that recognizes a UCG codon.

Genes annotated directly (1):
- tS(CGA)1: enables, ISM PMID:9023104

Identifier: GO:0033408
Synonyms: TCG codon-amino acid adaptor activity
Parent terms: is a triplet codon-amino acid adaptor activity
